acetyl-CoA biosynthetic process
Candida dubliniensis CD36, Gene Ontology annotations

The chemical reactions and pathways resulting in the formation of acetyl-CoA, a derivative of coenzyme A in which the sulfhydryl group is acetylated.

Identifier: GO:0006085
Synonyms: acetyl-CoA anabolism; acetyl-CoA biosynthesis; acetyl-CoA formation; acetyl-CoA synthesis
Parent terms: is a acetyl-CoA metabolic process; is a acyl-CoA biosynthetic process
Aspect: biological process
Evidence codes: IEA electronic annotation

Genes annotated directly (3):
- ACS1 (acetate--CoA ligase): acts upstream of or within, IEA
- ACS2 (acetate--CoA ligase): acts upstream of or within, IEA
- CD36_85700 (phosphopantothenate--cysteine ligase): acts upstream of or within, IEA
